Organism: Mus musculus
Source: MSigDB 2026.2.Mm, BioCarta pathways

Members (10):
- Abi2 (abl interactor 2)
- Acta1 (actin alpha 1, skeletal muscle)
- Nck1 (non-catalytic region of tyrosine kinase adaptor protein 1)
- Nckap1 (NCK-associated protein 1)
- Ntrk1 (neurotrophic tyrosine kinase, receptor, type 1)
- Psma7 (proteasome subunit alpha 7)
- Wasf1 (WASP family, member 1)
- Wasf2 (WASP family, member 2)
- Wasf3 (WASP family, member 3)
- Wasl (WASP like actin nucleation promoting factor)

Gene set: BIOCARTA_ACTINY_PATHWAY
Y branching of actin filaments. Mammalian cell motility requires actin polymerization in the direction of movement to change membrane shape and extend cytoplasm into lamellipodia. The polymerization of actin to drive cell movement also involves branching of actin filaments into a network oriented with the growing ends of the fibers near the cell membrane. Manipulation of this process helps bacteria like Salmonella gain entry into cells they infect. Two of the proteins involved in the formation of Y branches and in cell motility are Arp2 and Arp3, both members of a large multiprotein complex containing several other polypeptides as well. The Arp2/3 complex is localized at the Y branch junction and induces actin polymerization. Activity of this complex is regulated by multiple different cell surface receptor signaling systems, activating WASP, and Arp2/3 in turn to cause changes in cell shape and cell motility. Wasp and its cousin Wave-1 interact with the Arp2/3 complex through the p21 component of the complex. The crystal structure of the Arp2/3 complex has revealed further insights into the nature of how the complex works. Activation by Wave-1, another member of the WASP family, also induces actin alterations in response to Rac1 signals upstream. Wave-1 is held in an inactive complex in the cytosol that is activated to allow Wave-1 to associate with Arp2/3. While WASP is activated by interaction with Cdc42, Wave-1, is activated by interaction with Rac1 and Nck. Wave-1 activation by Rac1 and Nck releases Wave-1 with Hspc300 to activate actin Y branching and polymerization by Arp2/3. Different members of this gene family may produce different actin cytoskeletal architectures. The immunological defects associated with mutation of the WASP gene, the Wiskott-Aldrich syndrome for which WASP was named, indicates the importance of this system for normal cellular function.
